obsolete abnormal histone phosphorylation
Xenopus laevis, Xenbase phenotype annotations

Identifier: XPO:0131717

Genes whose perturbation gives this phenotype (8):
- fzd7.S (frizzled class receptor 7 S homeolog): morpholino injection PMID:23562607
- cdknx.L (cyclin-dependent kinase inhibitor xic1 L homeolog): mRNA injection PMID:20539739
- dhfr.L (dihydrofolate reductase L homeolog): morpholino injection PMID:26144049
- rbm38.S (RNA binding motif protein 38 S homeolog): mRNA injection PMID:22261149
- rbm38.L (RNA binding motif protein 38 L homeolog): mRNA injection PMID:22261149
- dkk1.S (dickkopf WNT signaling pathway inhibitor 1 S homeolog): mRNA injection PMID:23562607
- fzd7.L (frizzled class receptor 7 L homeolog): morpholino injection PMID:23562607
- dkk1.L (dickkopf WNT signaling pathway inhibitor 1 L homeolog): mRNA injection PMID:23562607
